# NB1

Organism: Homo sapiens
Source: Enrichr library ARCHS4 Cell-lines
Set type: genes most highly and specifically expressed in a cell line or tissue across uniformly processed public RNA-seq samples
Resource: http://amp.pharm.mssm.edu/archs4

Genes (2394):
GRIA4, CSPG4P13, LURAP1L, OAS2, ALDH1L1, OAS3, GALNT14, MAPKAPK2, ZNF804A, SLC20A1, DDX50P2, ITGB3, EVX1, CACNA1C, BLK, EDA2R, IL24, NTRK1, LHX3, ZNF534, ACTG1P11, IRX1, HOMER3, NKAIN1P1, TAC3,
LGALS3BP, CHRNA6, PTCHD3P2, ACTBP9, TUBAP2, GOT2P2, GRAMD4P8, AQP1, NCKAP5L, ABTB1, ARPC4, SNX19, ZEB1, B4GALNT1, THPO, CADM3, TMEM204, COL4A2, RAB11B, GPR84, CHRM4, TREX1, AGT, TENM3, P2RX6P,
MDGA2, CELF3, MED15P7, HNRNPKP4, CSMD2, C1orf94, SYNGR4, OBP2B, RELB, ENO2, SPRY2, HHAT, TMEM196, STAC2, KCNK13, LTBP4, FATE1, FGFBP2, FMOD, MGAT5B, DUXAP1, GAS2L1, OR51Q1, RAB33A, PTPRE,
OR3A3, TLE5, LRIT1, TCEAL3, NPY2R, MT3, PALM2AKAP2, GATA3, GLI1, SSX1, P2RX6, UBALD2, KIF26B, CYFIP2, MAML3, FAM86DP, LRRC37A11P, TLCD3B, F2R, RALGDS, ATP2B3, CTNNA2, GRIN3A, SLC4A8, ACTL6B,
TP53TG3B, SLIT3, FADS2, SPATA31B1P, RBPJL, ZBTB38, GAPDHP74, SFRP1, CHRNA3, TBC1D25, MGAT5, SP110, ETV1, GABRA6, NF1P7, METTL13, ZNF132, LRFN2, OR4F15, DCX, GTF2IP2, SPANXD, SIGLEC15, ATP2B2, IGHV3-35,
ECE1, FAM163A, TNFRSF14, SNAP91, AMER3, MAB21L1, PDE7B, CAPN6, CCN3, SYT4, ADAMTSL1, VAT1L, THSD7B, NUDT10, SPATC1L, OR51M1, RTP4, NPIPA8, TRBV7-3, RPSAP54, TMA16P2, RPS9P1, SLITRK1, NSG2, SPINT4,
DRD5P1, ITGA9, FMN1, MT-ND1, PPFIA2, IGSF22, SIRPB1, KRT87P, ADGRL2, PPP1R14BP2, MTCO3P13, POM121L6P, PCSK1, CCDC177, CD33, RAB3B, SNAI2, P2RX2, RPL19P20, MAPK11, CALN1, MRPS36P1, ITPKB, ADGRB3, ZIC1,
MTCYBP18, FAM27D1, MAP2, TMEM86A, DDN, TOMM40L, CGB8, ANGPTL2, PRCC, ARHGAP9, STK24P1, SYMPK, KRT3, SPRED3, RPL23AP95, PPM1E, BDNF, INSM2, STAT6, PLP2, EIF2S2P4, FBP2, TUBGCP2, SYNDIG1, OSBPL6,
NBEA, DCDC2C, PSD, EXOC7P1, MAPRE1P1, TYRP1, BMS1P9, ANK2, ATP1B2, PTN, RFPL4AL1, BBC3, TNS1, UQCRFS1P1, AMPH, FOXN4, UBQLN4P1, IFIT1, TAL2, ZNF358, ETV6, P3H3, STRA6, CYP7B1, GRID1,
KLF16, MARVELD1, OR51B2, P3H4, SLC32A1, SULT4A1, KCNAB3, SLC8A3, ZNF865, OR10AC1, PABPC5, ADGRF5P2, TRIM58, TP53I3, EFEMP2, ASPHD1, OBSL1, ZNF890P, PCDHGA3, ALDOC, RARA, DLGAP4, LINGO4, GLYCTK, FAHD2P1,
THAP8, LGALS1, ABCG4, SLC12A5, LIMS4, HAS3, PTCHD4, PTGES3P3, ANKRD13B, GPR173, ABCC8, CAMKK1, TMEM178B, KRT8P14, CPLX1, ENO1P4, OR7E12P, GPR132, SLC17A8, PFKP, PTPRD, XKR6, GOT2P3, SCN3B, NSG1,
FAM86GP, CTXN2, CITED1, CDH10, TCEA1P2, GPAA1P1, ANKRD34A, PPARD, FAM167A, MYH2, SYDE1, TTC3P1, MROH4P, BMPR1AP1, RPS15P5, ADAMTS9, PLP1, CEP170P1, KCNK4, OR51B8P, LBX2, GUCA1A, ARHGEF40, SCG2, EXOSC4,
PASD1, PRCD, SALL1, CNTN4, SLC6A15, DPYSL3, FGF10, SCHIP1, LTF, GPR158, CD276, CPNE6, TP53TG3, MICAL1, FASN, TPPP, COL6A2, TRBV30, ATN1, SLC22A20P, BARHL1, CENPIP1, DISP3, SPMIP9, TRBV13,
SRPX, LGMNP1, CPSF1P1, RPS6KC1, PCDHGA4, TMCC2, ACHE, YPEL5, TUBBP2, LHX5, CHST10, RPL23AP94, TMIE, NAP1L2, TFEB, ARB2BP, CIAO2AP2, RPS24P1, NRGN, FAM216B, RET, DENND4B, KLHDC8A, NPR1, RAB3C,
CT45A9, CRHBP, NYAP1, COL13A1, PCDHB12, GFPT2, RHOQP3, TGFB1, SNX18P9, AKR1B1P1, CAMK1D, RPSAP55, DDR2, ARHGAP31, PFKFB3, FBXL9P, LRFN1, GNG3, PPP2R2B, RPL32P34, SSTR2, ADGRL1, SV2A, AOAH, TICAM1,
AMOTL1, ABTB3, MEGF8, TRIB2, DOCK10, MFAP4, SDSL, PCDH8, SHISA5, SBSN, ZNF454, EIF4BP7, MARK1, EN1, TMEFF1, PNMA8B, AGAP2, TUFMP1, GHRHR, STX1A, CHST2, HOXD12, GDI1, HOXD11, GRAMD4P2,
NR1D1, OR2L2, OLFML2B, MED15P1, OR51B6, MMP16, NETO2, PCDHB7, EBI3, RIPOR1, RBFOX1, RBBP4P1, TMEM121, AKNAD1, SPANXC, IGFBPL1, UCN, EPHB2, TPT1P4, HAPLN4, EIF3CL, PGF, NAP1L3, STMN3, BLID,
CD5, TTC9B, PODXL2, RCOR2, GNG4, BIN1, SLC4A1AP, DAPL1, PHYHIPL, CCDC85A, MTND4P35, ADORA2A, COPZ2, TRBV9, RNGTTP1, NPTXR, TRBC2, LINGO2, CIAO2B, PRPH2, EIF4A1P10, HMGA1P1, ST8SIA2, CD82, RIMS3,
NTSR1, MYH15, KHDRBS3, PTGFRN, MT-ND4, MAGEA6, FOXM1, KLHL30, TMSB15B, WT1, MLNR, DZIP1L, TSPAN7, ANKRD63, NAV1, RRAGA, CACNG5, PARP16, HABP2, PAX5, CNTN3, SPSB4, ACTB, HNRNPA3P5, MS4A4E,
ADGRF4, PTPRN2, IL12A, TCEAL2, METTL27, GPR62, TSPAN9, GPR153, CCDC121, RIMS4, POPDC3, SMARCA4, NPB, CACNG8, ADRA1A, ADCY7, TIMCCP1, CHN1, DYSF, RAVER1, TPSB2, MCAM, ABR, LRRC20, BEND3P3,
MAP9, TMOD1, MARCHF11, IPO8P1, ARL4C, CASP3, RSPO4, SORCS2, MAP1LC3B2, TBX2, IQSEC2, CRIP2, SLC5A4, GSTM2P1, SMAD9, PRL, NDNF, SHOX2, RGS9BP, RFX8, SPTBN2, UBE2L6, TUBA3C, CYP4F29P, LOXL2,
AMPD2, CAMK4, MAGEL2, SATB1, SNAP25, TRIM69, DUSP4, CARMIL2, NPAS2, RORB, SNX18P8, CNKSR2, ZNF512, PAPPA2, XPOTP1, HAUS6P2, FTH1P7, SEMA7A, SPATA12, IRF2BPL, CNTN2, TUBA3E, NOTCH1, CCDC188, KCNJ9,
RPS26P55, LSAMP, LIMD2, ADGRF5, ZNF502, MSNP1, TMEM35A, CA7, ARMCX4, CCL24, RASA3, IGHV3-33-2, HRH3, ADGRB2, NDST3, PTPN23, ALOXE3, IFIT2, HCN1, RAB3A, RSPO2, NEUROG2, PCDHGA9, JPH4, PTCHD1,
EGR4, IFIT3, KCNN1, SVOP, CPNE5, DRC5, SLC7A4, DNM1P34, XKR5, NEK2P2, KLF7, NUDT11, SGTA, MTND2P21, IFI44, NRIP3, RPL13P12, FAM219A, PTH1R, TREM1, NLGN4X, STAT1, BPIFB4, SNAPC2, GRIK2,
AUTS2, SNRPFP1, TCEAL7, INSRR, GJD3, QRFP, NKAIN4, OPCML, FRMD3, BDKRB2, MYLKP1, SPEG, PSMC1P1, UNC5A, ABHD16B, TMCC3, CCDC181, ENHO, FAM218A, VPS26B, TMEM169, BEND5, SRP9P1, SPRN, TENM2,
DUX4L34, DUX4L27, OTOG, MYH4, MT-CO1, F2RL2, SF3B4, B3GAT1, HLX, CEND1, PML, ZYX, LAMP5, ACTG1, RPSAP14, GSDME, MAP1LC3C, NOVA1, MAP6, INTS1, MT-CYB, ASPDH, LINC00265-2P, ASPNAT, AGRN,
PKMP1, RGS7BP, PSMC1P2, LAMB3, GALNT17, IL31RA, NACAD, HS6ST1P1, CPZ, MMP2, CRH, RSAD2, MPP4, SEPTIN4, LOXL1, CCDC184, MSRA, PTPRO, NRAP, GSTM1, ZFHX4, MTRNR2L3, PHF21B, DYNC1I1, HAS2,
LRFN3, GFRA2, ALK, ZNF648, MAOA, THAP12P1, CD200, MMP9, NALF2, C1QL4, NKX2-3, DLGAP3, CDKN2D, RPSAP38, PPM1G, PDE10A, NGB, DHRS2, LRRIQ4, UBQLN4, CEP44, HSP90AA6P, GIMAP6, CNTNAP1, EIF3FP1,
SFXN3, TENM4, JAM2, FAM43A, CNRIP1, ECSCR, PRAF2, CACNG7, AK5, GPR156, COL5A1, SUPT16HP1, NAT16, SH2B2, GSTM5P1, LRRTM2, FOXR2, MON1A, RAB4B-EGLN2, HCN4, SLC6A5, EFNB3, ARHGAP42P2, MELTF, ARC,
OR51B3P, LRRC4B, LHX6, CHRM2, SIX6, KCNK12, ARHGDIA, PRR7, IFNL1, LIMS3, ABCB6, NCSTN, VGF, PCDH1, KCNJ12, PLD5, COL22A1, CDIP1, GAPDHP46, GPX1P2, IL17RD, SCN2A, PCDHA2, RGS3, IFI16,
SEZ6, CD5L, IDI2, SYNPO2, HOXD9, C1DP1, NOL4, MED15P6, FILIP1, COLGALT2, C1QL2, GAP43, TSPO, TRPV2, INSC, GPSM1, ACOT7, POTEG, PRR19, FOXS1, PGBD5, FAM90A27P, PCDHAC2, HSD11B1, POGK,
POMGNT2, MICOS10P3, MSN, NRG3, HSPA8P8, VN1R110P, HORMAD1, IL1B, MAP3K10, HMGN2P13, MAGEB17, DPF3, DLL3, BMERB1, ERC1, BCAT1, ATRNL1, SCN1B, NPFFR2, SLC2A3P1, MAP4, SKOR1, TNIK, CUEDC1, RPL17P20,
HHATL, PSD2, MT-ND2, TNFRSF10B, ADAT3, IGHV3-41, SYN2, CHRM1, NCAN, LOXL3, PAEP, PCDHGB4, FAM86C2P, ATP1A3, TSSK1B, GDF15, P4HTM, RPA4, GSX2, VAMP2, ECM1, RTN2, ABCA2, PARP4P2, SLC9A9,
YTHDF2P1, LZTS1, ADD2, SRGAP2D, PCDHGB2, TPBGL, CCNB3, FAM89A, ZDHHC1, SPATA31C2, TEX13B, RAMP2, LDB3, PIANP, XKR7, RUBCN, MC4R, KCNK10, ADORA2BP1, TMEM145, SSR2, JSRP1, TLE1P1, CXADRP1, MINDY1,
CBLN1, PREX1, GIT1, SCN5A, MARCHF4, NXPH4, LRRC73, TMED10P2, MAGEB6, TTC24, ABHD14A, PCDHB15, ELSPBP1, HNRNPKP3, DNER, UBA7, ZNHIT2, TAPBPL, MAP1B, MTND4P12, CMPK2, OGDHL, SOX1, MYT1, GPR78,
FAM47A, TADA3, CAMK2N2, DDC, RTN4R, BRSK2, ANKRD30BP1, CFAP46, NXPE2, DLX6, CASQ1, PTGFR, NCS1, PSME2P2, PPP1R13B, GPR150, MICALL1, ZNF365, DHX8, ASNSP1, JPH1, LCN1, SHISA4, MICU3, NDUFAF3,
INSYN2B, HOXD8, KCNAB2, KCNT1, RNF17, SETP3, RGS8, FHAD1, PHOX2A, DNM1, RCN1P2, NTMT2, EEF1A2, FAM197Y6, SLC25A5P1, NELL2, HPCAL1, HNRNPA1P71, CTSF, ANTXR2, PGAP1, CCNHP1, SIGLEC9, PLCL2, SCAMP3,
SYNM, ZBTB47, SUMO1P3, FFAR3, BCAN, HK1, HMX3, RAB39A, ELFN1, VIP, TP53TG3F, SRRM3, ESPNL, ADCYAP1R1, GRIK4, CSDC2, ZCCHC18, FETUB, TMEM176A, CXXC4, INKA1, STAC, NDUFB9P2, GPR19, JAKMIP1,
GRIA3, CYP4F27P, CCDC182, MRPL33, IFI27, SNX18P7, JAM3, BDKRB1, VPS37D, ELAVL3, DGKI, CACNA2D2, GIMAP2, SLC8A1, TMEM121B, NOX3, CLVS2, DYDC2, PKMP5, UBE2SP2, LRRN4, MCC, CCNYL2, ASS1P10, GNGT2,
ZDHHC11B, ZNF423, NKX6-2, DOK5, GAD1, DNAI2, OPTC, LAIR2, MAGED4B, TRIM53AP, RPL29P19, MAPK10, POU2F2, ACTG1P4, LMNA, PLAU, RPS10-NUDT3, LARP6, WDR82, PAGE5, CD163L1, RNASEH1P2, ABCD2, HS6ST3, CXCL10,
SNCB, CCND1, CICP8, EFCAB8, MEIS3, RCAN2, TSHR, PLCB4, KIAA1549, POTEKP, SIGLEC22P, PLEKHG4, AHNAK2, PCDHA1, SCAF1, CEP295NL, RHOT1P3, PTPA, FLI1, C1R, ASS1P9, ELK3, SPANXN1, KRT8P10, NKIRAS1,
LINGO1, TOX, NAP1L1P1, COPA, CARMIL3, ACTBP8, GPRIN1, TMEM74, AIM2, NEFHP1, TRIM46, PRORY, RGS14, H3-7, C1orf216, TUBB, CALCB, TUBB4A, LRRC24, OPN4, PDIA3P1, DUX4L9, GPR176, HMGA1P7, TREML1,
RIPPLY2, ADAMTS7, DZIP1, OR7C1, MTND4P9, SYT13, PDP1, HCN2, REG3G, PCDH20, RPS4XP11, MAP7D1, CDR1, TMEM108, TSPAN18, BRD9P2, SYT16, WFIKKN2, SLC8A2, TNFSF12, GAPDHP37, MYT1L, SPHK1, EIF5AL1, TBPL2,
TRAC, TRBV26OR9-2, CBR3, HNRNPA1P67, SORCS3, RFPL1, NHSL2, OR51I2, NOL4L, MAB21L2, BSN, SIRPD, GAPDHP40, ZNF815P, SERP2, EEF1B2P4, CFAP126, NXPE3, ZNF671, SAMD9L, SYP, SLC18A2, EIF4A1P2, KIF3C, ST8SIA3,
KRT8P30, STMN2, PCDHGB3, MYH8, NUMBL, ICAM5, DHRS7C, PDZD2, SNPH, CDON, APCDD1L, MRGPRX3, IGSF8, CYP1A1, CDK7P1, FMNL1, ZP1, ETV5, TMEM176B, ENG, FAM171A2, PURG, PIK3R2, LRATD1, CEP170,
OSCAR, PCDHB9, LDLRAD3, IL2RB, IFI6, OAS1, ASCL1, SPCS2P4, TMEM158, GGT4P, SAGE4P, CTSLP8, PRELID1P1, CLPP, GPR55, KRT79, DBN1, GBA1, ITGA11, KLHDC9, UBAP2L, CATSPER1, DISP2, LCLAT1, WASF1,
HRNR, ADRA2A, NKX3-2, PDE4A, PCLO, SPTBN4, NLRP3, FOXRED2, LRRC55, CCNJL, CYP4F34P, LRRC15, PPAN-P2RY11, PROP1, MAPT, CAMK2A, PLPPR2, ZMAT3, CDHR1, TSSC2, PLXNA1, EVA1A, MRGPRE, JAKMIP2, SLC35G2,
ATP5F1D, HSPA8P5, DLG4, GGT7, BTN3A3, PARP3, SLC25A44, PMP22, LKAAEAR1, RADIL, VANGL2, VEZF1P1, SH3BP5L, ARHGEF4, PLPP7, DMP1, R3HDM2P2, RUNDC3A, TMEM151B, STAMBPL1, IL33, ATP8B2, RNF144A, C1QL1, DUSP10,
KCNG1, FRG1EP, ZAR1, CHST3, CTBP2P1, SCN3A, MAGEC2, TTBK1, VGLL4, LRP10, ASS1P7, MYCT1, FOXO6, KCNK9, IGHV3-38, PKD1, TMEM270, MOCS1, TPSAB1, CACNA2D4, PTBP1P, SGSM1, RPSAP1, CSRP3, GSTT2,
RANGAP1, RIN1, CALY, BAALC, IGHV4-34, CT45A6, AGGF1P10, H3P6, HMCN2, LRRC14B, BRINP1, GPR88, HSD11B1L, GPRASP2, CAMK1G, KCNQ5, MUC6, UNC79, VSTM2A, NECTIN1, DLX2, CCDC169-SOHLH2, SH2B3, HMX1, ACTBL2,
TH, SYTL3, PDE6G, SCG3, DYNC1H1, DCLK2, TACR1, HLA-G, MTCO1P12, RAC1P5, PFKM, SH3RF3, TRIM16, S100B, INSM1, HOXD10, TSPAN5, PCDHB16, GP1BB, LCE1B, PTX3, BRSK1, FXYD6-FXYD2, POLRMT, LSP1,
ADAMTS3, ADGRE4P, FAM131A, BATF2, RAB34, ITGA3, GAS2L2, VENTXP5, KCNC1, DTX3L, STXBP1, CATSPERD, PFDN2, TAGLN3, MAMLD1, EPB41L3, TPMTP1, PSTPIP1, SYNPO, CNN2P10, B4GALT5, KRT8P11, PLB1, EMILIN2, OBP2A,
GABRG2, PLXNA2, PTP4A2P2, FMNL3, DNAJB5, CTAG2, NFAM1, SPATA22, PARP10, CSAG2, CIC, AK4P3, KCNK7, CHAT, SERTM2, CDC42EP4, FBXL16, SH2D3C, GALNT9, PCBP4, LCE1E, CBARP, PRDM8, AGGF1P2, MCOLN1,
SP140, ELAVL4, DUX4L37, GNA15, TLX2, LCE5A, RPTOR, GPR162, SMO, BCL11A, ETV4, HDAC5, B3GALT5, IGSF9B, FGF1, SYT11, AQP12A, THBS2, PDE4B, DRD2, HSFY3P, MYCN, FBXL15, PHYHIP, TLN2,
ZBTB12, CNGB1, VSTM2L, GXYLT1P5, RELL2, AKAP4, SEMA5A, NT5C3AP1, HS3ST3A1, ESRRG, ZNF575, TCTA, RASD2, GLI2, NDP, FSCN1, KCNQ2, RIMBP2, TRBV26, NKAIN1, SSBP4, PLEC, OLFM3, RTN4RL2, TIMP2,
TMEM238L, ARMC6, S100A3, SYCE1, PRSS55, CILP, IL7, PLAC1, FRMD8P1, ERAP2, LHX9, SLC68A1, MTCL2, ASIC1, PHLDA3, GPHN, TRERF1, RPSAP63, HS1BP3, CTAG1A, PCBP3, RAMP1, CDH24, TOX2, PARD6A,
PCDHA6, MEMO1P1, HDX, ZNF496, TRIM67, CHRNB2, CCDC85B, TUBB4AP1, SCAMP5, ZNF229, CD274, ANKRD24, WFDC13, IGHV3-37, ARHGAP23, MYO18B, SNX18P26, HNRNPA3P12, NF1P6, CAMKV, CHST11, CDC42EP3, PIRT, SLC9A3P2, GNB4,
GSG1L, ANOS1, DDX39A, CHPF, ASS1P5, ADCYAP1, ACE, RBFOX2, MYLK2, OR2B11, ZNF672, RYKP1, DRP2, EXOC3L1, DLGAP2, TREM2, OR1F1, COX5BP2, ADARB2, TCAF1P1, HERC2P10, PCDHGC3, ACKR1, ANO8, HEY1,
PITPNC1, SIGLEC14, NEK2P4, PHF2P2, ADGRL3, KRT32, EDEM1, KIAA0408, SLC7A1, KCNH4, CRABP1, GPC1, COL4A1, CSPG4P5, CTAG1B, ARHGAP42, PKIA, SIRPG, TIAM1, FBXL7, DUSP8P5, EPDR1, GRAMD4P7, SMCO4, DUX4L35,
KCNA2, FHL1, NPM1P8, LAPTM4BP1, KAZALD1, OASL, CDH7, HEG1, OR51B5, OR2T33, PTPRN, CA14, FAM20C, FAM43B, SRRM4, INHBE, GSC2, ISG15, NUS1P1, NTNG1, RGS4, OGFOD3, PLPPR4, PKMP4, COL6A3,
LGI2, GABRA5, GPR6, HNRNPA1P69, PPP2R5B, MCHR1, CMTM8, PRSS3, GRIK5, BRS3, FGF21, MTMR11, ADAM22, ASS1P11, CRYBB2, OR51A10P, MTCO1P28, CCDC92B, DCC, EIF4A2P3, FAM197Y8, DHX58, TUBBP1, INSYN2A, CXADRP3,
CCDC190, FCRLB, VCY1B, ISL1, DTX3, ADGRL4, SAMHD1, SPRED2, SLC4A3, KRT85, PYGO2, ARVCF, SMIM45, LRTM2, CHST8, PIP4P2, MKRN4P, FPR1, CBLN4, ARL6, NCAM1, CSRNP3, SYN1, PSAP, DUX4L26,
CSPG4, UBBP1, CCDC89, HAND2, QDPR, YWHABP2, SHC1P1, BEX1, CT45A8, STXBP5L, GGN, DCLK1, NF1P4, WFDC10B, TMEM256-PLSCR3, KLF2, PAFAH1B3, LPAR3, PRPH, MRPL24, ISLR, CA9, JAZF1, FEV, DHH,
FXYD6, RIMS2, CACNB1, FAIM2, FSD1, ARHGAP26, AP1M1, ZNF354C, RHOBTB2, CHAC1, EIF5A, GPAA1P2, TMEM132E, TRIO, FBLL1, NTNG2, MED16, CTSLP1, DCHS1, DLL1, STEAP3, ANAPC2, CLEC11A, RPS10P2, COX4I2,
IPO9, BOP1, SHD, GALNT16, MAP1S, SEC14L1, NCDN, EDNRA, DRD4, CMAHP, TP53TG3D, PLSCR5, KCNN4, CLMP, PTPRR, UBE2SP1, CYP4F25P, TPST1, NAV2, PI15, LRRTM1, SLC39A3, NFASC, TGIF2LX, FRG2,
PCDHB4, RPS24P8, OR51B4, GAS6, RTL8A, SNRPEP2, NKX2-5, PCIF1, NLGN2, PCDHB10, SLC35A4, DGKG, FAM168A, KCNS2, QSOX1, IFI27L2, RAB7A, ANKRD20A7P, NRP1, KISS1R, NDRG4, TMEM130, SIGLEC5, CYCSP45, MXRA7,
CACNA2D1, SNRPN, PGAM2, CRMP1, ENOX1, IFT172, IFI35, RBKS, NUDCD3, PLA2G3, THSD1, SLC12A8, FABP6, PLCH2, TMEM160, HTR3C, FAM171A1, PLSCR1, LAP3P2, SPRY4, PORCN, SLC10A4, FNDC5, ZSWIM2, LDOC1,
CDRT15, MAGED4, PPEF1, POPDC2, SV2C, ZNF536, RFTN1, NDUFS2, SLC6A1, NRXN2, RPSAP49, METRN, SPARC, STK32A, INAFM1, ELAVL2, RASA4DP, SPOCK1, TRIM8, KIF1A, COX7BP1, NGFR, SPATA31E1, NRM, IGSF21,
SH2D4B, PPP1R18, TUBB2A, RPS2P48, CAPN5, SIGLEC18P, COL6A1, TAGLN2, SAMD10, DLX1, ACTN1, NF1P11, MYH1, MTX1LP, ASS1P6, CT55, SSX3, DPP6, OR2C1, DRD5P2, SCD5, STX1B, ANXA2P1, MRC2, NEXMIF,
RUSC1, SORCS1, DOC2B, COX6B1P4, PHOX2B, LDHAP3, LBH, RPSAP17, PPM1AP1, IRF2BP1, DIRAS2, MAPK8IP1, HECW2, CTU1, KIF26A, CDK20, APBA1, MYL1, ECSIT, C1QTNF5, MYH16, ATL1, DLX5, MAP1A, AKT3,
GEM, RNF112, GRAP2, TNN, CERK, TMEM132A, MFAP3L, USP26, TMEM59L, LMO1, TUSC3, UNC13A, DUX4L50, GPAA1, RPL12P38, ZFYVE28, SLC7A14, POTED, ABHD14B, SEMA5B, SRD5A2, RPL36A-HNRNPH2, HSP90AB2P, RUSC2, PLAT,
UBE2F-SCLY, SLC25A52, SGCB, BSCL2, NFKBIE, HNRNPA1P21, NALF1, SOHLH1, CNIH3, MCRIP1, ABHD17AP6, GATA4, WIZ, RARRES2P4, NMNAT2, H1-10, MAGEE2, PRUNE2, DNLZ, KCNH3, PLPP2, HAND1, AQP12B, CORO2B, DGKK,
SNRPGP2, PYY, PNMA3, LDHAP4, NRG2, RGS9, HK2P1, RARRES2P11, PCDHGC5, IDS, PNMA2, EML5, CTNND2, BATF3, AKAP6, ARMCX2, FCN2, OR52D1, SLC16A2, NID1, H2BC19P, ADAR, SOX18, CHRNB4, TBX3,
METTL24, CRTAP, CYB561D2, LRIT2, TSSK6, TERT, PRR22, TCERG1L, CYGB, SCN9A, ABL2, KCNH8, FAM86LP, CHRFAM7A, PLEKHO1, KLF2P1, TMEM240, CT45A1, THY1, GATAD2B, RNF152, UPB1, SNRPCP19, ZIC4, FAM13C,
TNRC6C, SLC45A1, MCRIP2P1, UBBP4, MAGEA11, YWHAZP6, SCRT1, SLC26A4, RBBP4P3, GPN1, RTL3, DDO, B3GAT3, ZNF965P, SHISAL1, PRSS1, GNA12, SYT9, TCN2, KIAA1549L, ATP2B4, IQCJ-SCHIP1, EXTL3, PTGER1, LASP1NB,
PALMD, TP53INP2, CNIH2, FAM86JP, MAGEH1, SLC25A1P5, TMEM198, GRM8, CRACD, TOMM34, NOS3, EPX, GTF2IP3, LRRC17, MAPRE3, PNMA1, ADAM23, RAB9B, GUCY1A1, MDGA1, SEZ6L, CPXM1, RPL34P27, THBS3, TTYH3,
SPNS3, SUSD5, ILF2P1, ALDOAP2, RBPMS2P1, OR5AK4P, APBA2, FOXD1, SCN8A, RTN4, SNX21, OLFM1, CFL1, DNM3, CEMIP, ACTL8, DOCK9, TBX5, TRIM25, GOLGA7B, CRTAC1, NLGN1, ATP6V1B2, TPGS1, CPNE9,
ARHGEF6, EXTL2, ZSWIM4, PSMD2, ATCAY, TWF2, CSF1, GPR161, S1PR1, RIT2, TACR2, TTC36, OR6L1P, PRKCA, ZNF727, SNED1, FRMD4A, HHIPL2, SIX2, SEC14L1P1, ARMC10P1, SCN2B, CYP4F60P, KLHL29, ATP6V1G2,
UCK2, REEP2, RPS20P5, NCOA7, HTR6, CRABP2, PKMP3, PHC1P1, RAD1P2, STC1, MAPK8IP2, MEF2D, ROM1, RAB39B, CRB1, SNAI1P1, ADORA1, RASL10A, NRBP1, SNURF, VTI1BP1, FOXD4, OR51I1, SUCLA2P1, PODNL1,
COLEC11, ARHGEF9, ZNF628, CUX2, EIF4A1P4, IQGAP3, TMEM179, RBM20, BOC, GRM2, FLRT1, MYH13, RPL29P30, HSD17B1P1, PKM, OTOF, DBH, SCARF2, KCTD9P6, AHCYP3, NAB2, MTND5P29, SNX18P5, VIPR2, NTN3,
ACTBP7, ADAM21, RPL18P11, HR, UTS2, CREB5, PLPPR5, MYO5BP2, PLPP4, OR2W3, ST6GALNAC4, ACP5, IGHV7-34-1, PDE2A, NTRK3, LIX1L, ENTREP3, CHGB, PLEKHA3P1, ITGA8, MLLT1, MICAL2, YWHAZP3, NLRC5, SLC6A12,
PLXNB3, FARSA, OXGR1, MATN2, IZUMO1R, SEL1L3, TGFBR3L, ADAMTS7P4, TNFRSF10C, PRKCE, FAAP100, PCDHAC1, OR2T8, SEPTIN11, ATP6V0C, HIVEP3, TMSB15A, VCY, XAB2, ABL1, RNASE10, HDAC9, TEX19, PIP5KL1, CTDNEP1,
SARM1, CCDC33, KIF5C, SMIM18, ACTG1P2, RTN1, MTCL3, PTPRU, NPAS1, FRG2B, SMPD4P2, GDAP1L1, TMEM100, EBF3, KEAP1, PCDHA3, CTSLP6, KCNH6, CDKN1A, TRIM2, DUSP26, SNX18P13, PLXNA4, RPL5P8, CHST1,
CHRM3, DUXAP8, NFIC, SNX18P12, NHLRC4, MYRIP, ENO1P2, AJAP1, CLIP3, RYR2, CDK5R2, FHOD3, PCDHGB7, PCDHB14, SREBF2, TEX36, DKK3, NAP1L5, PCDHGA2, GPS2P1, PTCHD3, PEDS1-UBE2V1, SCAND1, PSMB9, CCN4,
CHODL, GAPDHP63, LETM1P2, SLC27A4, NACA3P, MAGEB2, LRFN4, GUCY1B1, NBPF21P, WIPF1, KIRREL2, TNC, GOLGA2P2Y, CDC37P1, SPATA31C1, TLR6, SYNGR3, BCAR3, BMS1P15, MPRIP, ATP1A1, EYA4, NRG1, CDH20, SATL1,
SPATA20P1, GDF11, TWIST1, IQSEC3, CA12, TNR, SLC18A3, NTM, CCDC3, PARP1P1, BAIAP2, MSC, FZD2, STK32C, PTENP1, SH3TC1, OR51J1, KCNT2, MOAP1, OR2L1P, SHANK1, NCOR2, BNC2, ARAP3, NMD3P1,
CHRNA7, ADGRB1, PSPC1P2, CTXN1, MT-CO3, ZBTB18, ISLR2, FAM163B, FAM78B, MAP3K12, GCK, NFIX, ANKRD20A17P, FAM90A28P, SPANXN3, KLF7P1, DDX60, PPP3R2, GDAP1, FRZB, MMP24, PPY, NDST1, ADAMTS7P1, C3AR1,
NEFM, P2RX5, MB21D2, AGPAT1, ACTP1, HSPA8P9, ELAPOR1, TUB, PSMD4P1, SYT14, PSMB8, BHLHE22, DACH1, CAPN9, OR7H1P, DNAJA1P2, SNX17, ITPR1, TMEM151A, KLHL4, G6PC3, AP3D1, CT45A2, SLC18A1, NOTCH4,
CALHM2, CFAP61, GRIK3, AP2M1, HUS1B, DMBT1, IP6K1, TRIM9, NEK4P2, UNC5B, JAKMIP3, DPM3, OTOS, IL11RA, RPS16P8, HNRNPA3P3, FMN2, IRS2, ARHGEF2, TAFA3, RIGI, MAGEA1, BMS1P10, ASTN1, GPBAR1,
DMRTA2, FAM171B, CMKLR2, SEMA4F, RABIF, REP15, KCNQ3, CPLX2, IRF9, SEPTIN5, DPYD, ZMIZ1, PFN1, GLYATL1P2, GABRG3, KLHL13, DHX30, RBMS3, FBXO41, ARL5AP4, HLA-K, LRRC3B, WDR18, ANGPT4, SEZ6L2,
RFTN2, GIMAP5, PTMS, ZSCAN1, KY, SCRT2, GRAMD1A, TRAPPC13P1, SLC39A2, OR51K1P, KRTAP5-11, RPS23P5, GNG2, ANKRD20A9P, P2RX7, EBF1, SERTAD4, CHI3L1, SNX19P2, BGN, PARP4P1, OCA2, VEGFB, GSPT2, EHD3,
GASK1A, PPP1R16B, SLC35E4, LRCH2, DAGLA, HS3ST3B1, CACNA1B, ZNF560, VIM, WNT6, TGFB1I1, GNAI2, IL4I1, USP24P1, NPBWR1, AACSP1, CHRNA9, RPS12P26, FAM222A, HSPA8P1, EPHA6, ATG9B, CIART, AKR1B1, EEF1DP5,
IGFL3, NEFL, HMX2, SCGN, PLOD3, PAG1, TRBV12-4, DRGX, SPMIP6, PCDHA8, AWAT2, GNAO1, APBB1, SERPINB7, NBPF15, BABAM2, TBC1D3, ADCY5, LONRF2, XRCC6P4, PCDHGA12, CNTFR, DNM1P24, CD300C, GBX2,
FAM131B, RPL5P3, IFFO1, TSHZ3, USP11, OPRD1, CLIP2, NECAB2, MLLT11, SH2D2A, HELZ2, GRAMD1B, KCNH1, CLK3P2, NCOR1P1, BEND3P2, RGL1, HK3, TMEM255B, ZC4H2, PITX1, MMP17, ABHD17AP1, STMN4, NME1-NME2,
LRFN5, RHEBL1, ETV2, SCT, B3GNT9, ANTXR1, HSPA9P1, LRRN3, LY6D, UNC5C, USP19, CHGA, PPP1R14BP3, PUF60, NKX6-1, FUZ, LRCOL1, PARP9, CNTN5, SHISA3, PPFIA4, F12, RPSAP11, TMEM71, TMX2-CTNND1,
MOB3A, KCNJ8, HNRNPCP9, SUPT7L, TUBB3, TUBA1A, GRIP2, VLDLR, CARD19, DCT, ARNT2, TAP1, MSX2, LDHAP7, DTX1, RIIAD1, IP6K3, NAXE, MTND2P28
